Compound: (±)-5'-Chloro-5'-deoxy-ENBA
Species: Homo sapiens
Database: Probes & Drugs

Targets (4):
- ADORA1 (adenosine A1 receptor): cellular pActivity 9.29
- ADORA2A (adenosine A2a receptor): cellular pActivity 5.87
- ADORA2B (adenosine A2b receptor): cellular pActivity 5.56
- ADORA3 (adenosine A3 receptor): cellular pActivity 5.89
